Organism: Danio rerio
Source: ZFIN single-gene phenotypes, by affected structure or process (part 10 of 15)
Aspect: zebrafish anatomy
Further genes annotated only to more specific terms: 4075

Genes whose perturbation gives this phenotype, continued:
- unm_ta222b: (movement behavioral quality) unm_ta222b<ta222b/ta222b> ZDB-PUB-970210-34
- noto: (lacks all parts of type notochord) noto<n1/n1> ZDB-PUB-970812-3; (lethal (sensu genetics)) noto<tm229/tm229> ZDB-PUB-060503-2; (movement behavioral quality) noto<tk241/tk241> ZDB-PUB-970210-13; 7 more
- stra6: (curved ventral) AB/TL + MO3-stra6 ZDB-PUB-080309-28; (increased curvature) AB/TL + MO3-stra6 ZDB-PUB-080309-28; (curved ventral) AB/TL + MO1-stra6 ZDB-PUB-080309-28; 3 more
- clec16a: (increased amount) WT + CRISPR1-clec16a ZDB-PUB-221221-4
- prkcsh: (curved lateral) WT + MO1-prkcsh ZDB-PUB-130610-74
- tspy: (decreased life span) AB + MO2-tspy ZDB-PUB-201021-7; (dead) AB + MO2-tspy ZDB-PUB-201021-7; (anterior-posterior axis deformed) AB + MO2-tspy ZDB-PUB-201021-7
- neo1a: (decreased pigmentation) AB + CRISPR1-neo1a + CRISPR2-neo1a ZDB-PUB-190811-5; (anterior-posterior axis shortened) AB + CRISPR1-neo1a + CRISPR2-neo1a ZDB-PUB-190811-5; (anterior-posterior axis decreased length) WT + MO1-neo1a ZDB-PUB-040415-3; 6 more
- slc38a9: (increased amount) slc38a9<ouc101/ouc101> ZDB-PUB-220424-16; (valine increased amount) slc38a9<ouc101/ouc101> ZDB-PUB-220424-16; (viability) slc38a9<ouc101/ouc101> ZDB-PUB-220424-16; 21 more
- bicd2b: (viability) bicd2<zf3727/zf3727> ZDB-PUB-220908-2; (viability) bicd2<zf3725/zf3725> ZDB-PUB-220908-2; (viability) bicd2<zf3726/zf3726> ZDB-PUB-220908-2
- lepa: (decreased pigmentation) WT + MO2-lepa ZDB-PUB-120802-10; (decreased size) WT + MO2-lepa ZDB-PUB-120802-10; (increased weight) lepa<cy50/cy50> ZDB-PUB-181216-4; 3 more
- hsp90ab1: (curved) WT + MO2-hsp90ab1 ZDB-PUB-070629-29; (decreased length) WT + MO3-hsp90ab1 ZDB-PUB-070629-25; (decreased amount) WT + MO5-hsp90ab1 ZDB-PUB-160722-10
- casr: (axis decreased length) WT + MO1-casr ZDB-PUB-130825-2; (decreased amount) AB + MO3-casr ZDB-PUB-170323-18
- cdk5rap3: (dorsal region increased amount) AB + MO1-cdk5rap3 ZDB-PUB-151019-7; (dorsal region increased distribution) AB + MO1-cdk5rap3 ZDB-PUB-151019-7; (anterior-posterior axis decreased length) AB + MO1-cdk5rap3 ZDB-PUB-110518-46; 15 more
- bmpr2b: (fertilization decreased rate) bmpr2b<umo26/umo26> (AB) ZDB-PUB-201020-25; (anterior-posterior axis decreased length) WT + MO1-bmpr2b ZDB-PUB-080226-7
- terf2: (viability) terfa<hi3678Tg/+> ZDB-PUB-080826-21
- eda: (lacks all parts of type fin) eda<dt1261/dt1261> (TL) ZDB-PUB-081008-12
- cnot1: (anatomical axis decreased size) WT + MO1-cnot1 ZDB-PUB-151109-1; (decreased size) WT + MO1-cnot1 ZDB-PUB-151109-1
- derl1: (dead) TU + MO1-derl1 ZDB-PUB-101108-19
- smyd2a: (decreased mobility) WT + MO2-smyd2a ZDB-PUB-120727-22; (decreased mobility) WT + MO1-smyd2a ZDB-PUB-120727-22
- parn: (decreased amount) parn<zf4045/zf4045> (AB) ZDB-PUB-230621-39
- naa15a: (increased curvature) WT + MO1-naa15a + MO4-tp53 ZDB-PUB-181207-2
- pmm2: (circling) WT + MO2-pmm2 ZDB-PUB-120909-7; (increased amount) pmm2<sa10150/sa10150> ZDB-PUB-211117-6; (protein N-linked glycosylation decreased process quality) pmm2<it768/it768> ZDB-PUB-180224-2; 6 more
- van: (lethal (sensu genetics)) van<ty6d/ty6d> ZDB-PUB-060503-2; (viability) van<ty6d/ty6d> ZDB-PUB-970210-32
- furina: (anterior-posterior axis decreased length) furina<hu119/hu119> ZDB-PUB-150217-3; (viability) furina<td204e/td204e> ZDB-PUB-970210-30; (lethal (sensu genetics)) furina<tg419/tg419> ZDB-PUB-060503-2; 3 more
- cdh7a: (undulate) WT + MO2-cdh7a ZDB-PUB-080801-16; (undulate) WT + MO1-cdh7a ZDB-PUB-080801-16
- tcap: (increased amount) AB + MO4-tcap ZDB-PUB-220405-19; (decreased amount) AB + MO4-tcap ZDB-PUB-220405-19; (decreased length) AB + MO4-tcap ZDB-PUB-220405-19; 5 more
- polr2b: (necrotic) polr2b<hi2635Tg/hi2635Tg> ZDB-PUB-040708-1; (viability) polr2b<hi2635Tg/hi2635Tg> ZDB-PUB-040708-1
- kdm1a: (absent) kdm1a<it627/it627> (AB) ZDB-PUB-151030-7; (decreased amount) AB + MO2-kdm1a ZDB-PUB-141024-8; (decreased life span) kdm1a<it627/it627> (AB) ZDB-PUB-151030-7; 2 more
- plpbp: (lysine decreased amount) plpbp<ot101/+>; plpbp<ot102/+> ZDB-PUB-190123-4; (proline decreased amount) plpbp<ot101/+>; plpbp<ot102/+> ZDB-PUB-190123-4; (isoleucine increased amount) plpbp<ot101/+>; plpbp<ot102/+> ZDB-PUB-190123-4; 19 more
- tnksb: (decreased amount) WT + MO2-tnksb ZDB-PUB-150715-4; (decreased amount) WT + MO1-tnksb ZDB-PUB-150715-4; (decreased length) WT + MO1-tnksb ZDB-PUB-150715-4; 3 more
- runx1: (decreased amount) runx1<hg1/hg1> ZDB-PUB-160128-4; (decreased life span) runx1<hg1/hg1> ZDB-PUB-180727-5; (morphology) runx1<hg1/hg1> ZDB-PUB-180727-5; 1 more
- tmem184a: (decreased amount) C32 + MO1-tmem184a ZDB-PUB-220921-2; (decreased amount) y1Tg + MO1-tmem184a ZDB-PUB-220921-2
- qrfp: (behavioural activity) qrfp<ct815/ct815> ZDB-PUB-160213-15
- tns1a: (axis curved dorsal) tns1a<zf3434/zf3434> ZDB-PUB-201201-1
- kcnh1b: (dead) AB/TU + MO3-kcnh1b ZDB-PUB-120830-39; (dead) AB/TU + MO2-kcnh1b ZDB-PUB-120830-39; (dead) AB/TU + MO1-kcnh1b ZDB-PUB-120830-39
- trpv4: (decreased amount) AB + MO3-trpv4 ZDB-PUB-200225-21; (calcium(2+) decreased amount) AB + MO2-trpv4 ZDB-PUB-200225-21; (chloride decreased amount) AB + MO3-trpv4 ZDB-PUB-200225-21; 5 more
- crip2: (increased amount) crip2<ouc303/ouc303> (AB) ZDB-PUB-250313-32; (decreased life span) WT + MO4-crip2 ZDB-PUB-170201-10; (dead) WT + MO4-crip2 ZDB-PUB-170201-10
- polr1d: (increased amount) polr1d<hi2393Tg/hi2393Tg> ZDB-PUB-160725-1
- pja2 (praja ring finger ubiquitin ligase 2): (increased curvature) WT + MO1-pja2 ZDB-PUB-171003-3
- otog: (balance) otog<tz256/tz256> ZDB-PUB-970210-20; (circling) otog<tg238c/tg238c> ZDB-PUB-970210-20; (balance) otog<tg238c/tg238c> ZDB-PUB-970210-20; 31 more
- urb1: (cytosolic large ribosomal subunit decreased amount) urb1<cq31/cq31> ZDB-PUB-171219-3; (cytosolic ribosome decreased amount) urb1<cq31/cq31> ZDB-PUB-171219-3; (cytosolic small ribosomal subunit decreased amount) urb1<cq31/cq31> ZDB-PUB-171219-3
- ift88: (dead) ift88<tz288/tz288> ZDB-PUB-221220-6; (curved) TU + MO4-ift88 ZDB-PUB-241214-7; (curved ventral) ift88<tz288/tz288> ZDB-PUB-140513-85; 6 more
- uchl3: (decreased size) AB + MO1-uchl3 ZDB-PUB-100105-30
- thrab: (decreased amount) thrab<nci104/nci104> ZDB-PUB-200119-3; (increased amount) thrab<nci104/nci104> ZDB-PUB-200119-3; (decreased width and length) thrab<nci104/nci104> ZDB-PUB-200119-3; 4 more
- timmdc1: (malformed) AB + MO1-timmdc1 ZDB-PUB-220215-18; (decreased amount) AB + MO1-timmdc1 ZDB-PUB-220215-18
- ubap1: (dead) ml2Tg + MO2-ubap1 ZDB-PUB-190617-5; (decreased life span) ml2Tg + MO2-ubap1 ZDB-PUB-190617-5; (curved ventral) ml2Tg + MO2-ubap1 ZDB-PUB-190617-5; 3 more
- septin15: (glucose homeostasis decreased process quality) WT + MO1-septin15 ZDB-PUB-160427-3; (glucose increased amount) WT + MO1-septin15 ZDB-PUB-160427-3; (increased amount) WT + MO1-septin15 ZDB-PUB-160427-3; 3 more
- ewsr1a (EWS RNA binding protein 1a): (lethal (sensu genetics)) WT + MO1-ewsr1a ZDB-PUB-071009-8
- smyd4: (H3K4Me3 decreased amount) smyd4<zf3020/zf3020>; zf2036Tg ZDB-PUB-180816-16
- ddit4: (wholly dorsalized) WT + MO1-ddit4 ZDB-PUB-130118-8; (wholly dorsalized) WT + MO2-ddit4 ZDB-PUB-130118-8
- rix: (decreased length) rix<m526/m526> (AB) ZDB-PUB-970210-31
- notch1a: (increased amount) notch1a<zf3157/zf3157> ZDB-PUB-190705-8
- lrpprc (leucine-rich pentatricopeptide repeat containing): (lactate increased amount) lrpprc<mn0235Gt/mn0235Gt> ZDB-PUB-221122-17; (dead) lrpprc<mn0235Gt/mn0235Gt> ZDB-PUB-221122-17; (decreased amount) lrpprc<mn0235Gt/mn0235Gt> ZDB-PUB-221122-17; 1 more
- gmnn: (lacks all parts of type Kupffer's vesicle) AB + MO2-gmnn ZDB-PUB-110519-30
- dcc: (movement behavioral quality) dcc<ts239/ts239> ZDB-PUB-970210-34; (decreased amount) dcc<ts239/ts239> (TL) ZDB-PUB-190620-11; (movement behavioral quality) dcc<tm272b/tm272b> ZDB-PUB-970210-34
- upf3a: (increased amount) upf3a<zju126/zju126> (TU) ZDB-PUB-190405-14; (decreased amount) upf3a<zju126/zju126> (TU) ZDB-PUB-190405-14
- srsf5a: (increased amount) srsf5a<ulg0030/ulg0030> ZDB-PUB-170922-3; (decreased amount) srsf5a<ulg0030/ulg0030> ZDB-PUB-170922-3
- gsdf (gonadal somatic cell derived factor): (11-oxotestosterone increased amount) gsdf<b1279/b1279> ZDB-PUB-170901-4; (increased mass) gsdf<b1279/b1279> ZDB-PUB-170901-4
- bmpr1aa: (dead) bmpr1aa<hu4087/hu4087> ZDB-PUB-111025-3
- unm_tft11: (dead) unm_tft11<tft11/tft11> (AB) ZDB-PUB-110119-23
- blockhead: (shape) blockhead<cm8> ZDB-PUB-060503-2
- fam168a: (partially ventralized) WT + MO1-fam168a ZDB-PUB-200804-7; (decreased length) WT + MO1-fam168a ZDB-PUB-200804-7; (decreased amount) WT + MO1-fam168a ZDB-PUB-200804-7
- ube2d2: (increased amount) AB + MO1-ube2d2 ZDB-PUB-180719-12
- vps18: (unpigmented) WT + MO1-vps18 ZDB-PUB-050711-9; (unpigmented) vps18<hi2499aTg> ZDB-PUB-050711-9
- ctnnb2: (increased amount) ctnnb2<p1/p1> ZDB-PUB-141023-5; (decreased amount) AB + MO1-ctnnb2 ZDB-PUB-151019-7; (dorsal region decreased distribution) AB + MO1-ctnnb2 ZDB-PUB-151019-7; 15 more
- sapcd2: (increased amount) sapcd2<zf2013/zf2013> ZDB-PUB-180314-5
- bru: (viability) bru<tw212d/tw212d> ZDB-PUB-970210-34; (lethal (sensu genetics)) bru<tw212d/tw212d> ZDB-PUB-060503-2
- eif4a3: (bent) eif4a3<ouc6/ouc6> ZDB-PUB-210430-12; (shortened) AB + MO1-eif4a3 + MO2-eif4a3 ZDB-PUB-210430-12; (apoptotic process increased frequency) AB + MO1-eif4a3 + MO2-eif4a3 ZDB-PUB-210430-12; 3 more
- gbp1: (thyroxine decreased amount) WT + MO1-gbp1 ZDB-PUB-210702-7; (increased amount) WT + MO1-gbp1 ZDB-PUB-210702-7
- eif3d (eukaryotic translation initiation factor 3, subunit D): (viability) eif3d<hi2230Tg/hi2230Tg> ZDB-PUB-040708-1
- fbxo5 (F-box protein 5): (cell endopolyploid) WT + MO4-fbxo5 ZDB-PUB-121102-7; (cell tetraploid) WT + MO4-fbxo5 ZDB-PUB-121102-7; (cell polyploid) WT + MO4-fbxo5 ZDB-PUB-121102-7; 9 more
- tgfb1b: (increased amount) tgfb1b<zf2126/zf2126> ZDB-PUB-170624-8; (decreased amount) tgfb1b<zf2126/zf2126> ZDB-PUB-170624-8
- srrm3: (dead) srrm3<crg3/crg3> ZDB-PUB-220722-6
- ctnnd1: (dead) WIK/AB + MO3-ctnnd1 ZDB-PUB-220622-14; (dead) WT + MO2-ctnnd1 ZDB-PUB-120823-4; (ruptured) ctnnd1<uab302/uab302> (EKW) ZDB-PUB-200621-10; 4 more
- tuba1a: (viability) WT + MO1-tuba1a ZDB-PUB-100211-4; (dead) WT + MO1-tuba1a ZDB-PUB-100211-4; (viability) WT + MO2-tuba1a ZDB-PUB-100211-4; 1 more
- myo18ab: (anterior-posterior axis shortened) WT + MO1-myo18ab ZDB-PUB-140828-5; (anterior-posterior axis bent) WT + TALEN1-myo18ab ZDB-PUB-140828-5; (anterior-posterior axis shortened) WT + TALEN1-myo18ab ZDB-PUB-140828-5
- unm_tft32: (dead) unm_tft32<tft32/tft32> (AB) ZDB-PUB-110119-23; (morphology) unm_tft32<tft32/tft32> (AB) ZDB-PUB-110119-23
- lwt: (shape) lwt<cm20> ZDB-PUB-060503-2
- blm: (viability) blm<elu10/elu10> (AB) ZDB-PUB-220420-2; (decreased life span) blm<elu10/elu10> (AB) ZDB-PUB-220420-2
- lpgat1: (dead) AB + MO1-lpgat1 + MO2-lpgat1 ZDB-PUB-220506-13; (semi-viable) lpgat1<zf3666/zf3666> (AB) ZDB-PUB-220506-13; (phosphatidylserine 36:3 increased amount) lpgat1<zf3666/+> (AB) ZDB-PUB-220506-13; 109 more
- acot13: (dead) WT + MO1-acot13 ZDB-PUB-170214-169; (decreased life span) WT + MO1-acot13 ZDB-PUB-170214-169
- gtf3c3 (general transcription factor IIIC subunit 3): (decreased length) WT + CRISPR1-gtf3c3 + CRISPR2-gtf3c3 + CRISPR3-gtf3c3 ZDB-PUB-250305-20
- plecb: (decreased mobility) WT + MO1-plecb ZDB-PUB-150414-8
- pycr1b: (malformed) WT + MO1-pycr1b ZDB-PUB-090807-9; (apoptotic) WT + MO1-pycr1b ZDB-PUB-090807-9; (decreased length) WT + MO1-pycr1b ZDB-PUB-090807-9; 1 more
- klf6a: (posterior region decreased amount) klf6a<ioz102/ioz102> ZDB-PUB-170815-11; (decreased size) gz15Tg + MO3-klf6a ZDB-PUB-100504-13; (posterior region decreased amount) TU + MO1-klf6a ZDB-PUB-170815-11; 1 more
- mpc2b: (curved) TU + MO1-mpc2b ZDB-PUB-170412-6
- dvl3a: (anterior-posterior axis decreased length) dvl3a<sdu16/sdu16> ZDB-PUB-180807-5
- cax1: (ventralized) cax1<sa10712/sa10712> ZDB-PUB-190615-12
- usp19: (decreased size) WT + MO1-usp19 ZDB-PUB-100105-30
- prkdc: (decreased length) prkdc<yu27/yu27> (AB) ZDB-PUB-160828-5
- supt16h: (decreased amount) supt16h<sd45/sd45> ZDB-PUB-201125-6; (increased amount) supt16h<sd45/sd45> ZDB-PUB-201125-6; (decreased amount) WT + MO1-supt16h ZDB-PUB-201125-6; 1 more
- kcnk5b: (shape) kcnk5b<ty86d/ty86d> ZDB-PUB-060503-2; (shape) kcnk5b<ty86d/+> ZDB-PUB-970210-21
- mcu: (decreased amount) mcu<sh214/sh214> (AB) ZDB-PUB-190925-8; (decreased amount) WT + MO3-mcu ZDB-PUB-161120-7; (lipid increased amount) mcu<tpl124/tpl124> ZDB-PUB-190328-5; 1 more
- psmb1: (necrotic) psmb1<hi2939Tg/hi2939Tg> ZDB-PUB-240823-2; (decreased amount) psmb1<hi2939Tg/hi2939Tg> ZDB-PUB-240823-2; (dead) psmb1<hi2939Tg/hi2939Tg> ZDB-PUB-240823-2; 1 more
- sox7 (SRY-box transcription factor 7): (decreased amount) s843Tg + MO1-sox7 ZDB-PUB-140108-18; (increased amount) WT + MO5-sox7 ZDB-PUB-110713-14
- etsrp: (decreased amount) etsrp<y11/y11> ZDB-PUB-200403-219
- gbx2: (has fewer parts of type iridophore) WT + MO1-gbx2 ZDB-PUB-180523-6
- ryr1b: (decreased mobility) ryr1b<mi340/mi340> ZDB-PUB-120316-2; (decreased speed) ryr1b<mi340/mi340> ZDB-PUB-200403-208
- rptor: (decreased amount) rptor<au93/au93> (AB) ZDB-PUB-240322-2; (increased amount) rptor<au93/au93> (AB) ZDB-PUB-240322-2
- stag2b: (decreased amount) stag2b<nz207/nz207> (WIK) ZDB-PUB-201229-41
- cfdp1: (decreased amount) AB + MO1-cfdp1 ZDB-PUB-171107-6; (decreased amount) cfdp1<nub36/nub36> ZDB-PUB-210515-13; (decreased amount) cfdp1<aa106/aa106> ZDB-PUB-230812-44; 1 more
- usp3: (decreased size) AB + MO2-usp3 ZDB-PUB-100105-30
- pxdn: (collagen type IV trimer physical object quality) EKW + MO1-pxdn ZDB-PUB-140213-16
- map1b (microtubule-associated protein 1B): (has extra parts of type neural tube) AB + MO2-map1b ZDB-PUB-160120-3; (has extra parts of type neural tube) AB + MO1-map1b ZDB-PUB-160120-3
- cobl: (increased curvature) AB + MO3-cobl ZDB-PUB-121206-35; (increased curvature) AB + MO4-cobl ZDB-PUB-121206-35
- numb: (malformed) WT + MO3-numb ZDB-PUB-120306-19
- unm_tm110a: (viability) unm_tm110a<tm110a/tm110a> ZDB-PUB-970210-34; (decreased mobility) unm_tm110a<tm110a/tm110a> ZDB-PUB-970210-34
- gaa: (glycogen granule increased amount) WT + MO1-gaa ZDB-PUB-200110-16; (increased amount) WT + MO2-gaa ZDB-PUB-200110-16; (morphology) WT + MO2-gaa ZDB-PUB-200110-16; 1 more
- mapk3: (decreased length) WT + MO3-mapk3 ZDB-PUB-080610-3; (pigmented) WT + MO5-mapk3 ZDB-PUB-120510-20; (lethal (sensu genetics)) WT + MO1-mapk3 ZDB-PUB-071118-49; 1 more
- exp: (decreased length) exp<tu12/tu12> ZDB-PUB-970210-34; (decreased length) exp<tu12/tu12> ZDB-PUB-060503-2; (lethal (sensu genetics)) exp<tu12/tu12> ZDB-PUB-060503-2; 2 more
- rapgef1a: (decreased life span) AB + MO2-rapgef1a ZDB-PUB-210410-8; (anterior-posterior axis curved) ml2Tg + MO2-rapgef1a ZDB-PUB-210410-8; (decreased mobility) AB + MO1-rapgef1a ZDB-PUB-210410-8; 3 more
- pes1: (lacks all parts of type pharyngeal arch 3-7 skeleton) pes<hi2Tg/hi2Tg> ZDB-PUB-970207-3; (edematous) pes<hi2Tg/hi2Tg> ZDB-PUB-961219-19; (decreased length) pes<vu166/vu166>; vu12Tg ZDB-PUB-120306-13; 1 more
- slc25a46 (solute carrier family 25 member 46): (decreased mobility) WT + MO2-slc25a46 ZDB-PUB-160821-1; (decreased mobility) WT + MO1-slc25a46 ZDB-PUB-160821-1
- zbtb4: (wholly dorsalized) WT + MO1-zbtb4 ZDB-PUB-101101-4; (decreased amount) WT + MO1-zbtb4 ZDB-PUB-121010-25; (wholly dorsalized) WT + MO2-zbtb4 ZDB-PUB-101101-4
- rpl22l1: (decreased amount) WT + MO2-rpl22l1 ZDB-PUB-171204-53
- bmp7a: (wholly dorsalized) bmp7a<ty68a/ty68a> ZDB-PUB-110603-16; (wholly dorsalized) bmp7a<ty68a/ty68a> ZDB-PUB-970210-7; (has extra parts of type post-vent region) bmp7a<ty68a/ty68a> ZDB-PUB-110603-16; 23 more
- sart3: (increased amount) sart3<sm471/sm471>; la2Tg ZDB-PUB-211007-2; (edematous) sart3<cz5/cz5> (AB) ZDB-PUB-080902-16; (dead) sart3<cz11/cz11> (AB) ZDB-PUB-080902-16; 7 more
- tnfrsf1b: (hemorrhagic) sd2Tg; y1Tg + MO3-tnfrsf1b ZDB-PUB-120909-5; (hemorrhagic) sd2Tg; y1Tg + MO2-tnfrsf1b ZDB-PUB-120909-5; (hemorrhagic) sd2Tg; y1Tg + MO4-tnfrsf1b ZDB-PUB-120909-5
- atp6v1aa: (decreased length) AB + MO1-atp6v1aa ZDB-PUB-070212-26
- pak1: (curved) WT + MO2-pak1 ZDB-PUB-140516-11; (semi-lethal (sensu genetics)) WT + MO1-pak1 ZDB-PUB-090629-31; (decreased length) WT + MO1-pak1 ZDB-PUB-090629-31; 1 more
- ca10a (carbonic anhydrase 10 (inactive)a): (dead) AB/TL + CRISPR3-ca10a ZDB-PUB-150729-2; (movement quality) AB/TL + MO2-ca10a ZDB-PUB-150729-2; (decreased mobility) AB/TL + MO2-ca10a ZDB-PUB-150729-2
- jun: (wholly anteriorized) TU + MO2-jun ZDB-PUB-080326-27
- bst: (lethal (sensu genetics)) bst<tp223b/tp223b> ZDB-PUB-060503-2; (viability) bst<tp223b/tp223b> ZDB-PUB-970210-33
- lrrk2: (decreased amount) AB + MO3-lrrk2 ZDB-PUB-160608-2; (increased behavioural activity) lrrk2<zf2079/zf2079> ZDB-PUB-180303-10; (increased amount) AB + MO3-lrrk2 ZDB-PUB-160608-2; 2 more
- lasp1 (LIM and SH3 protein 1): (apoptotic process increased occurrence) AB + MO1-lasp1 + MO2-lasp1 ZDB-PUB-230122-16
- fgf8a: (lacks all parts of type cerebellum) fgf8a<ti282a/ti282a> ZDB-PUB-980810-27; (lacks all parts of type midbrain hindbrain boundary) fgf8a<ti282a/ti282a> ZDB-PUB-980810-27; (increased amount) fgf8a<ti282a/ti282a> ZDB-PUB-190902-20; 3 more
- kcnma1b: (decreased amount) WT + MO2-kcnma1b ZDB-PUB-210226-10
- kei: (lethal (sensu genetics)) kei<tj229f/tj229f> ZDB-PUB-060503-2; (unbalanced) kei<ts242a/ts242a> ZDB-PUB-970210-34; (circling) kei<tc242a/tc242a> ZDB-PUB-970210-34; 29 more
- lipf: (lipid decreased amount) lipf<ecn5/ecn5> (AB) ZDB-PUB-210611-8; (triglyceride decreased amount) lipf<ecn5/ecn5> (AB) ZDB-PUB-210611-8; (elaidic acid decreased amount) lipf<ecn5/ecn5> (AB) ZDB-PUB-210611-8; 17 more
- hcfc1a: (decreased amount) hcfc1a<co60/+> ZDB-PUB-200612-1; (increased amount) hcfc1a<co60/+> ZDB-PUB-200612-1
- grik5: (hemorrhagic) grik5<vmc2/vmc2> ZDB-PUB-190305-2
- unm_ta222x: (shape) unm_ta222x<ta222x> (TU) ZDB-PUB-060503-2
- dhx8: (dead) dhx8<hg9/hg9>; y1Tg (EKW) ZDB-PUB-120315-3; (dead) EKW + MO1-dhx8 ZDB-PUB-120315-3
- lrif1: (decreased amount) lrif1<ns304/ns304> (AB) ZDB-PUB-220625-1; (decreased amount) lrif1<ns305/ns305> (AB) ZDB-PUB-220625-1
- str: (viability) str<tu255b/tu255b> ZDB-PUB-970210-25; (lethal (sensu genetics)) str<tu255b/tu255b> ZDB-PUB-060503-2
- gja2: (movement behavioral quality) gja2<mi264/mi264> ZDB-PUB-111122-6
- dcaf1: (increased amount) WT + MO1-dcaf1 ZDB-PUB-190712-9
- ddx19b (DEAD-box helicase 19b): (necrotic) ddx19b<hi1464Tg/hi1464Tg> ZDB-PUB-040708-1; (curved) ddx19b<zf452/zf452> ZDB-PUB-130830-3; (curved) ddx19b<hi1464Tg/hi1464Tg> ZDB-PUB-130830-3; 1 more
- dhfr: (anterior-posterior axis decreased length) AB/TU + MO2-dhfr ZDB-PUB-120410-1; (ventral region edematous) AB/TU + MO2-dhfr ZDB-PUB-120410-1; (curved dorsal) AB/TU + MO2-dhfr ZDB-PUB-120410-1; 5 more
- srm: (morphology) srm<t26743/t26743> (TU) ZDB-PUB-160525-12; (lethal (sensu genetics)) srm<t26743/t26743> (TU) ZDB-PUB-160525-12
- wfs1a (Wolfram syndrome 1a (wolframin)): (decreased length) wfs1a<sa10021/sa10021> (AB) ZDB-PUB-211019-4; (decreased amount) wfs1a<sa11465/sa11465> (AB) ZDB-PUB-220325-13
- cby1: (decreased amount) li1Tg + MO1-cby1 + MO4-tp53 (AB/TL) ZDB-PUB-201120-5; (decreased length) cby1<zf3473/zf3473>; li1Tg (AB/TL) ZDB-PUB-201120-5
- unm_tc244d: (viability) unm_tc244d<tc244d/tc244d> ZDB-PUB-970210-34; (decreased mobility) unm_tc244d<tc244d/tc244d> ZDB-PUB-970210-34
- prickle1a (prickle homolog 1a): (anterior-posterior axis decreased length) WT + MO1-prickle1a ZDB-PUB-030728-18; (curved ventral) AB/TU + MO1-prickle1a ZDB-PUB-080616-15; (anatomical axis curved) WT + MO2-prickle1a ZDB-PUB-130125-1
- unm_ta229x: (shape) unm_ta229x<ta229x> (TU) ZDB-PUB-060503-2
- unc119b: (curved ventral) WT + MO1-unc119b ZDB-PUB-120416-1
- tprkb: (decreased life span) tprkb<cl601/cl601> ZDB-PUB-170815-7
- pcolceb: (decreased amount) WT + MO1-pcolceb ZDB-PUB-181110-9; (dorsalized) WT + MO1-pcolceb ZDB-PUB-181110-9
- druk: (axis curved) druk<dut26Et/+> ZDB-PUB-200511-2
- cfap70: (anterior-posterior axis increased curvature) AB/TL + MO1-cfap70 ZDB-PUB-190517-5
- eif3i: (cell decreased amount) eif3i<la010697Tg/la010697Tg> ZDB-PUB-140826-15; (decreased pigmentation) eif3i<la010697Tg/la010697Tg> ZDB-PUB-140826-15; (decreased size) eif3i<la010697Tg/la010697Tg> ZDB-PUB-140826-15
- nxf1b: (necrotic) nxf1b<hi3248Tg/hi3248Tg> ZDB-PUB-040708-1; (viability) nxf1b<hi3248Tg/hi3248Tg> ZDB-PUB-040708-1
- ccr7: (wholly dorsalized) WT + MO2-ccr7 ZDB-PUB-121019-8
- irx2a: (lacks all parts of type cranial nerve II) WT + MO2-irx2a ZDB-PUB-101108-27
- hmx3a: (balance) AB + MO1-hmx3a ZDB-PUB-100105-36; (decreased coordination) AB + MO1-hmx3a ZDB-PUB-100105-36; (decreased coordination) AB + MO2-hmx3a ZDB-PUB-100105-36; 1 more
- map3k20a: (decreased amount) map3k20a<zf4004/zf4004> (AB) ZDB-PUB-231208-7
- wt1a: (decreased amount) wt1a<zf3845/zf3845> (AB/TU) ZDB-PUB-220129-3; (dead) wt1a<zf3845/zf3845> (AB/TU) ZDB-PUB-220129-3; (edematous) AB/TU + MO2-wt1a ZDB-PUB-070806-12; 2 more
- hhipl1: (anterior-posterior axis curved) AB + MO1-hhipl1 ZDB-PUB-140821-3
- slc30a1a: (decreased pigmentation) slc30a1a<sa17/sa17> (TL) ZDB-PUB-200403-148; (decreased pigmentation) WT + MO1-slc30a1a + MO4-tp53 ZDB-PUB-200403-148; (zinc(2+) increased amount) WT + MO1-slc30a1a + MO4-tp53 ZDB-PUB-200403-148
- lnx2b: (wholly dorsalized) WT + MO1-lnx2b ZDB-PUB-090814-11; (wholly dorsalized) WT + MO2-lnx2b ZDB-PUB-090814-11
- hs2st1a: (broken) AB + MO2-hs2st1a ZDB-PUB-120227-9; (broken) AB + MO1-hs2st1a ZDB-PUB-120227-9
- sox11b: (decreased amount) sox11b<ihb608/ihb608> (AB) ZDB-PUB-201020-32; (lethal (sensu genetics)) WT + MO2-sox11b ZDB-PUB-140603-3
- hspa8: (decreased amount) hspa8<hi138Tg/hi138Tg> ZDB-PUB-221229-3; (increased amount) hspa8<ouc8/ouc8> ZDB-PUB-221018-40; (decreased amount) hspa8<ouc9/ouc9> ZDB-PUB-221018-40; 3 more
- pk: (transparent) pk<two19/two19> ZDB-PUB-130605-17
- f2: (increased amount) WT + MO1-f2 ZDB-PUB-090518-21; (decreased amount) WT + MO1-f2 ZDB-PUB-090518-21; (decreased amount) f2<mi4008/mi4008> (AB/TL) ZDB-PUB-200307-3; 2 more
- nid2a: (axis decreased length) WT + MO1-nid2a ZDB-PUB-170906-6
- stw: (lethal (sensu genetics)) stw<tw29c/tw29c> ZDB-PUB-060503-2; (viability) stw<tw29c/tw29c> ZDB-PUB-970210-32
- saa: (increased amount) saa<rdu60/rdu60> ZDB-PUB-190308-22
- lzic: (decreased length) WIK/AB + MO1-lzic ZDB-PUB-050607-10; (decreased length) WIK/AB + MO2-lzic ZDB-PUB-050607-10
- lhx9: (decreased amount) AB + MO3-lhx9 ZDB-PUB-210215-5
- aurkb: (necrotic) aurkb<hi1045Tg/hi1045Tg> ZDB-PUB-040708-1; (viability) aurkb<hi1045Tg/hi1045Tg> ZDB-PUB-040708-1
- prkci: (shape) prkci<hi3208Tg> ZDB-PUB-060503-2
- slc6a3: (morphology) WT + CRISPR1-slc6a3 ZDB-PUB-130211-4
- bptf: (decreased amount) TU + MO2-bptf ZDB-PUB-150605-3; (decreased amount) TU + MO3-bptf ZDB-PUB-150605-3; (decreased amount) TU + MO2-bptf + MO3-bptf ZDB-PUB-150605-3
- trap1: (decreased size) trap1<zf3519/zf3519> (TU) ZDB-PUB-210504-5; (absent) trap1<zf3519/zf3519> (TU) ZDB-PUB-210504-5; (decreased amount) AB + MO1-trap1 ZDB-PUB-200423-8
- sp7: (decreased size) sp7<hu2790/hu2790> ZDB-PUB-160320-10; (increased amount) sp7<zf3239/zf3239> (AB) ZDB-PUB-200103-1; (decreased amount) sp7<zf3239/zf3239> (AB) ZDB-PUB-200103-1
- badb: (increased amount) AB + MO4-badb ZDB-PUB-210603-2
- tlcd3ba: (increased behavioural activity) tlcd3ba<wi720/wi720> ZDB-PUB-170922-5; (increased velocity) tlcd3ba<wi720/wi720> ZDB-PUB-170922-5; (pigmented) WT + MO1-tlcd3ba ZDB-PUB-120510-20; 4 more
- mur: (lethal (sensu genetics)) mur<th257/th257> ZDB-PUB-060503-2; (uncoordinated) mur<th257/th257> ZDB-PUB-970210-19
- tars1: (increased amount) tars1<y58/y58> ZDB-PUB-160130-9; (increased amount) tars1<rj36/rj36> ZDB-PUB-211027-3; (decreased size) tars1<y58/y58> ZDB-PUB-160130-9
- col15a1b: (decreased amount) AB/TU + MO3-col15a1b + MO5-tp53 ZDB-PUB-160305-13; (decreased amount) AB/TU + MO3-col15a1b ZDB-PUB-160305-13
- pink1: (NADH dehydrogenase (ubiquinone) activity decreased occurrence) pink1<sh397/sh397> ZDB-PUB-161120-7; (decreased speed) WT + MO4-pink1 ZDB-PUB-100211-26; (decreased speed) WT + MO1-pink1 ZDB-PUB-100211-26; 3 more
- shha (sonic hedgehog signaling molecule a): (lethal (sensu genetics)) shha<tq252/tq252> ZDB-PUB-060503-2; (lacks all parts of type ceratobranchial 5 tooth) WT + MO1-shha ZDB-PUB-101209-2; (shape) shha<tbx392/tbx392> ZDB-PUB-060503-2; 9 more
- hecw2a: (deformed) AB + MO1-hecw2a + MO4-tp53 ZDB-PUB-201120-157; (dead) AB + MO2-hecw2a ZDB-PUB-201120-157; (dead) AB + MO1-hecw2a ZDB-PUB-201120-157; 2 more
- ryk: (decreased length) WT + MO3-ryk ZDB-PUB-120718-8
- nup205 (nucleoporin 205): (bent) nup205<hi2352Tg> ZDB-PUB-060503-2; (bent) nup205<hi2720Tg> ZDB-PUB-060503-2; (bent) nup205<hi557Tg> ZDB-PUB-060503-2; 1 more
- tnfsf18: (anterior-posterior axis decreased length) WT + MO2-tnfsf18 ZDB-PUB-090716-24; (shape) WT + MO2-tnfsf18 ZDB-PUB-090716-24
- atp6v0ca: (low saturation) atp6v0ca<hi1207Tg/hi1207Tg> ZDB-PUB-080826-21; (low saturation) atp6v0ca<hi1207Tg/hi1207Tg> ZDB-PUB-020521-9; (decreased pigmentation) atp6v0ca<hi1207Tg/hi1207Tg> ZDB-PUB-040708-1; 5 more
- adcy1a (adenylate cyclase 1a): (anterior-posterior axis curved) WT + MO1-adcy1a ZDB-PUB-140404-14
- hem: (decreased mobility) hem<tt286b/tt286b> ZDB-PUB-970210-34; (decreased mobility) hem<tt227b/tt227b> ZDB-PUB-970210-34
- eftud2: (viability) eftud2<fdu301/fdu301> ZDB-PUB-191207-1; (dead) eftud2<mw704/mw704> ZDB-PUB-150630-11; (increased amount) eftud2<fn10a/fn10a> (TL) ZDB-PUB-161203-16; 8 more
- u2af1: (viability) u2af1<hi199Tg/hi199Tg> ZDB-PUB-040708-1
- unm_m737: (shape) unm_m737<m737> (AB) ZDB-PUB-060503-2
- rpl36a: (decreased size) rpl36a<hi10Tg/+> (AB/TU) ZDB-PUB-090106-5; (viability) rpl36a<hi10Tg/hi10Tg> ZDB-PUB-040708-1; (viability) rpl36a<hi10Tg/hi10Tg> ZDB-PUB-991102-1
- dscaml1: (viability) dscaml1<vt1/vt1> (AB/TL) ZDB-PUB-191108-5
- unm_tm243b: (curved) unm_tm243b<tm243b> ZDB-PUB-060503-2; (shape) unm_tm243b<tm243b> ZDB-PUB-060503-2
- alas1: (heme increased amount) alas1<sm350/sm350>; sd2Tg ZDB-PUB-180630-3; (absent) alas1<sm350/sm350> ZDB-PUB-180630-3; (absent) alas1<szy1/szy1> ZDB-PUB-180630-3; 3 more
- lhcgr: (decreased female fertility) lhcgr<umo4/umo4> ZDB-PUB-191006-2
- spaw (southpaw): (semi-viable) spaw<t30973> (TU) ZDB-PUB-100730-1; (medial region absent) spaw<a205/a205> (AB/TL) ZDB-PUB-181118-19
- p3h1 (prolyl 3-hydroxylase 1): (decreased length) p3h1<upv2/+> ZDB-PUB-200403-81; (decreased length) p3h1<upv2/upv2> ZDB-PUB-200403-81
- chst11: (lethal (sensu genetics)) WT + MO1-chst11 ZDB-PUB-090112-5; (decreased size) WT + MO1-chst11 ZDB-PUB-090112-5
- mbnl1: (alternative mRNA splicing, via spliceosome disrupted) mbnl1<b1359/b1359> ZDB-PUB-210616-20
- pcdh18a: (decreased length) WT + MO2-pcdh18a + MO3-pcdh18a ZDB-PUB-200604-3
- dre-mir-130a-1: (increased amount) y1Tg + MO1-dre-mir-130a-1 ZDB-PUB-171213-15
- prrc1 (proline-rich coiled-coil 1): (curved ventral) WT + MO3-prrc1 ZDB-PUB-080326-20; (curved ventral) WT + MO1-prrc1 ZDB-PUB-080326-20; (curved ventral) WT + MO2-prrc1 ZDB-PUB-080326-20
- tcf4: (decreased amount) tcf4<wi702/wi702> ZDB-PUB-160823-1
- hsd: (balance) hsd<ta229a/ta229a> ZDB-PUB-970210-20; (viability) hsd<ta51d/ta51d> ZDB-PUB-970210-20; (balance) hsd<ta51d/ta51d> ZDB-PUB-970210-20; 1 more
- nrp2b: (increased weight) WIK + CRISPR1-nrp2b + CRISPR2-nrp2b ZDB-PUB-190122-2; (increased length) WIK + CRISPR1-nrp2b + CRISPR2-nrp2b ZDB-PUB-190122-2
- thraa: (lacks parts or has fewer parts of type pectoral fin) AB + MO4-thraa ZDB-PUB-160124-1; (has fewer parts of type thyroid follicle) AB + MO4-thraa ZDB-PUB-160124-1; (increased amount) WT + CRISPR1-thraa ZDB-PUB-190402-10; 9 more
- gnl3: (cytosolic ribosome decreased amount) gnl3<hu3259/hu3259> ZDB-PUB-131218-11; (dead) gnl3<hu3259/hu3259> ZDB-PUB-131218-11; (large ribosomal subunit decreased amount) gnl3<hu3259/hu3259> ZDB-PUB-131218-11
- zdhhc15b: (decreased amount) AB + MO1-zdhhc15b ZDB-PUB-150623-9
- prickle2b: (increased curvature) WT + MO3-prickle2b ZDB-PUB-140619-9; (anterior-posterior axis decreased length) WT + MO3-prickle2b ZDB-PUB-140619-9
- bloc1s1: (decreased amount) bloc1s1<ihb815/ihb815> ZDB-PUB-180118-13; (decreased amount) bloc1s1<ihb816/ihb816> ZDB-PUB-180118-13
- nek8: (anterior-posterior axis curved ventral) WT + MO3-nek8 ZDB-PUB-160312-1
- lratb.1: (decreased length) AB/TL + MO1-lratb.1 ZDB-PUB-061116-13
- med12: (viability) med12<ta76b/ta76b> ZDB-PUB-970210-17; (curved ventral) med12<t25870/t25870> ZDB-PUB-180724-6; (decreased amount) med12<y82/y82> ZDB-PUB-180314-2; 7 more
- apela: (decreased amount) AB + MO1-apela ZDB-PUB-190622-4; (morphology) twu34Tg + MO1-apela ZDB-PUB-190622-4; (dead) apela<a141/a141> (AB/TL) ZDB-PUB-140317-12; 1 more
- pomgnt2 (protein O-linked mannose N-acetylglucosaminyltransferase 2 (beta 1,4-)): (decreased length) WT + MO1-pomgnt2 ZDB-PUB-120927-4; (dead) WT + MO1-pomgnt2 ZDB-PUB-120927-4; (decreased mobility) WT + MO1-pomgnt2 ZDB-PUB-120927-4
- gnl2: (cytosolic ribosome decreased amount) gnl2<bw41c/bw41c> ZDB-PUB-131218-11; (dead) gnl2<bw41c/bw41c> ZDB-PUB-131218-11; (decreased size) gnl2<bw41c/bw41c> ZDB-PUB-131218-11
- hnrnpl2: (dead) AB + MO2-hnrnpl2 ZDB-PUB-210303-8; (decreased amount) AB + MO2-hnrnpl2 ZDB-PUB-210303-8; (decreased amount) AB + MO1-hnrnpl2 ZDB-PUB-210303-8; 1 more

Phenotype: whole organism
Anatomical structure that is an individual member of Danio rerio.
Identifier: ZFA:0001094
Synonyms: multi-cellular organism
Parent terms: is a anatomical structure
Child terms with annotated genes: male organism (192); female organism (191); compound organ (5034); embryonic structure (906); organism subdivision (4720); anatomical system (6111); portion of organism substance (709); cell (3146)
